Disease: neuromuscular disease
Species: Homo sapiens
Database: Alliance of Genome Resources disease annotations
Description: A neuropathy that affect the nerves that control the voluntary muscles.
Identifier: DOID:440
Synonyms: neuromuscular diseases; NEUROMUSCULAR DISORDER
Parent terms: is a musculoskeletal system disease; is a neuropathy
Child terms with annotated genes: congenital hypomyelinating neuropathy (3); muscular disease (773); Charcot-Marie-Tooth disease (105); motor neuron disease (197); neuromuscular junction disease (64); chronic fatigue syndrome (14)
Further genes annotated only to more specific terms: 1011
Evidence codes: IAGP association of genotype and phenotype; IEA electronic annotation

Associated genes (10):
- CAMK2A (calcium/calmodulin dependent protein kinase II alpha): implicated via orthology, IEA based on CaMKII (Dme)
- CAMK2B (calcium/calmodulin dependent protein kinase II beta): implicated via orthology, IEA based on CaMKII (Dme)
- CAMK2D (calcium/calmodulin dependent protein kinase II delta): implicated via orthology, IEA based on CaMKII (Dme)
- CAMK2G (calcium/calmodulin dependent protein kinase II gamma): implicated via orthology, IEA based on CaMKII (Dme)
- DHX16 (DEAH-box helicase 16): implicated, IAGP
- GDNF (glial cell derived neurotrophic factor): marker via orthology, IEA based on Gdnf (Rno)
- GPI (glucose-6-phosphate isomerase): implicated, IAGP PMID:9856489
- NEMF (nuclear export mediator factor): implicated via orthology, IEA based on Nemf (Mmu), RQC2 (Sce)
- NRCAM (neuronal cell adhesion molecule): implicated, IAGP
- RFC4 (replication factor C subunit 4): implicated, IAGP
